# Norovirus Hu/Norwalk/20047/2009/VNM protein p48 (gene: POL)

Organism: Homo sapiens
Source: Enrichr library Virus-Host PPI P-HIPSTer 2020
Set type: human proteins that interact, or are predicted to interact, with a virus or viral protein
Resource: http://phipster.org/

Genes (49):
MSN STAT1 DOT1L MEX3C ARHGEF11 WASF1 RBM15 PFAS VARS1 BRCA1 EVL ESR1 EZR BAG3 SRC DAAM1 APP VCAM1 EGFR TARS1 CD8A HSP90AB1 FBXO11 FASLG EP300
GSK3B SUMO2 YLPM1 ARRB2 CTNNB1 ARHGEF4 CDK2 FN1 STAT3 GRB2 ELAVL1 SRPK2 SNRPE ITGA4 B2M NPM1 ENAH PDE4D TP53 DIAPH1 LILRB1 HSP90AA1 HSPA5 FMNL1
